Organism: Homo sapiens
Source: Harmonizome dataset DisGeNET Gene-Disease Associations
Set type: disease
Association: gene-disease associations curated from genetic association studies
Measurement: genetic association by data aggregation from genome-wide association and other genetic association studies

Genes (125):
CASP9, HLA-C, CCR2, APOH, CDKN2A, CTLA4, SELENOS, IL13, CD28, TREM1, PYDC2, PLG, BEGAIN, GATA3, FCGR2A, WNT5A, CASP8, LTF, CD14, TYK2, UBE3D, SLAMF7, SLC6A4, IFNL2, FCGR3A,
MMP8, HLA-DQB1, IFNL1, CCR5, IL37, TIMP2, STAT1, GPRC6A, FPR1, MT-CO2, SLC23A1, TNF, KRT23, CNOT8, MMP1, SMPD3, INHA, HSPB2, HSPB1, PES1, PI3, IL6, CXCL10, IFNL3, DECR1,
TLR2, CLU, MPO, BRINP3, CXCL9, IL1A, CXCL8, HLA-A, CTSC, KRT25, CKAP2L, DEFA1, MMP25, IL4, NOD2, ELN, CTSD, NOD1, PRDM1, IL1RN, MMP28, TGFBRAP1, SIGLEC5, HLA-DQA1, AIM2,
CYP1A1, EEFSEC, UCN2, HLA-DRB1, CCL2, CSF3, CYBA, DEFB1, MMP9, IL1R2, IL10, CAMP, HSPA14, ADGRG6, TLR4, GSTM1, PON1, MBL2, MMP2, FCAR, CSF1, S100A8, CXCR3, FCGR3B, HSPB3,
IFNG, TNFRSF11B, IL18, IL1R1, NOTCH1, TNFRSF1B, HSPD1, IRF5, POPDC2, HTRA1, IL17C, IL1B, PTGS2, ZNF136, VDR, NOS2, GLT6D1, CCL3, RBM45, MMP3, DEFB4A, DEFA1B, DEFB4B, ESR2, CDKN2B

Gene list: Acute Periodontitis
Link: https://www.disgenet.org/browser/0/1/0/C0001342
